Organism: Homo sapiens
Source: Probes & Drugs

Targets (15):
- JAK1 (Janus kinase 1): biochemical pActivity 8.32
- HDAC8 (histone deacetylase 8): biochemical pActivity 5.61
- HDAC7 (histone deacetylase 7): cellular pActivity 8.7
- HDAC3 (histone deacetylase 3): cellular pActivity 8.7
- JAK2 (Janus kinase 2): biochemical pActivity 8.4
- HDAC1 (histone deacetylase 1): cellular pActivity 8.7
- HDAC10 (histone deacetylase 10): cellular pActivity 8.7
- TYK2 (tyrosine kinase 2): biochemical pActivity 7.31
- JAK3 (Janus kinase 3): biochemical pActivity 8.13
- HDAC9 (histone deacetylase 9): cellular pActivity 8.7
- HDAC5 (histone deacetylase 5): cellular pActivity 8.7
- HDAC11 (histone deacetylase 11): cellular pActivity 8.7
- HDAC6 (histone deacetylase 6): biochemical pActivity 7.85
- HDAC4 (histone deacetylase 4): cellular pActivity 8.7
- HDAC2 (histone deacetylase 2): biochemical pActivity 6.92

Compound: JAK/HDAC-IN-1
